Compounds and their targets, DrugCentral
Organism: Pantoea ananas

nicotine: Lycopene cyclase (crtY; pIC50 5.32; enzyme)
